Organism: Caenorhabditis elegans
Source: TargetScan Worm 6.2
Method: predicted from conserved seed matches in 3' UTRs; 8mer sites are usually the strongest, then 7mer-m8 and 7mer-A1

Predicted targets with a conserved site (71):
- F58D5.5 (uncharacterized protein)
- rab-8 (Ras-related protein Rab-8A)
- F39H2.3 (Aminomethyltransferase folate-binding domain-containing protein)
- Y42H9AR.1 (PDZ GRASP-type domain-containing protein)
- ttn-1 (Ig-like domain-containing protein;Titin;Titin homolog)
- somi-1 (Zinc finger protein somi-1)
- K09H9.7 (C2H2-type domain-containing protein)
- F53B1.8 (Solute carrier organic anion transporter family member)
- hpd-1 (4-hydroxyphenylpyruvate dioxygenase)
- mrpl-44 (Large ribosomal subunit protein mL44)
- mig-2 (Ras-related C3 botulinum toxin substrate 1;Signal recognition particle protein)
- nish-1 (PX domain-containing protein)
- gsa-1 (Guanine nucleotide-binding protein G(s) subunit alpha)
- bar-1 (Beta-catenin/armadillo-related protein 1)
- srap-1 (Apple domain-containing protein)
- snf-3 (Sodium- and chloride-dependent betaine transporter)
- F59F5.5 (uncharacterized protein)
- lat-1 (Latrophilin-like protein 1)
- aco-2 (putative aconitate hydratase, mitochondrial)
- mek-1 (Dual specificity mitogen-activated protein kinase kinase mek-1)
- marg-1 (pharyngeal MARGginal cell marker)
- puf-9 (PUM-HD domain-containing protein)
- Hexokinases
- ceh-18 (Homeobox protein ceh-18;POU domain protein)
- C11E4.6 (ANK_REP_REGION domain-containing protein)
- tsp-12 (Tetraspanin-12)
- lin-26 (Transcription factor lin-26)
- ntl-3 (NOT2/NOT3/NOT5 C-terminal domain-containing protein;Not3 domain-containing protein)
- psme-4 (Proteasome activator complex subunit 4)
- Y53G8AR.6 (SAP domain-containing protein)
- Y37H9A.5 (uncharacterized protein)
- chd-7 (Chromodomain and Helicase Domain protein)
- sma-5 (Mitogen-activated protein kinase sma-5;Protein kinase domain-containing protein)
- clik-1 (Calponin-like protein OV9M)
- pgp-13 (P-GlycoProtein related)
- kqt-1 (Potassium voltage-gated channel subfamily KQT member 5)
- sftd-3 (Vesicle transport protein)
- M03D4.4 (C2H2-type domain-containing protein)
- hpo-10 (SAC3/GANP/THP3 conserved domain-containing protein;SAC3_GANP domain-containing protein)
- F40E10.5 (DUF148 domain-containing protein)
- F56B6.6 (CC domain-containing protein)
- M106.3 (Prostaglandin reductase 2)
- F33G12.6 (PPM-type phosphatase domain-containing protein)
- Y72A10A.1 (F-box domain-containing protein;F-box/FBD/LRR-repeat protein;FBD domain-containing protein)
- F40F4.7 (N-terminal methionine N(alpha)-acetyltransferase NatE)
- dep-1 (Receptor-type tyrosine-protein phosphatase dep-1)
- sos-1 (Son of sevenless homolog)
- zip-9 (BZIP domain-containing protein)
- ced-3 (Cell death protein 3 subunit p17)
- rsks-1 (Ribosomal protein S6 kinase beta)
- Y53C12B.7 (uncharacterized protein)
- wah-1 (Pyr_redox_2 domain-containing protein)
- W09D10.4 (Protein phosphatase)
- F35H10.10 (G-protein coupled receptors family 3 profile domain-containing protein)
- flcn-1 (Folliculin;Folliculin DENN domain-containing protein;UDENN FLCN/SMCR8-type domain-containing protein)
- abl-1 (F-actin binding domain-containing protein;Tyrosine-protein kinase;Tyrosine-protein kinase abl-1)
- arl-5 (ADP-ribosylation factor-like protein 5)
- ddr-1 (Discoidin domain-containing receptor A)
- pygl-1 (Alpha-1,4 glucan phosphorylase)
- flp-17 (FMRF-Like Peptide)
- gld-1 (Female germline-specific tumor suppressor gld-1)
- R06C1.4 (RRM domain-containing protein)
- F14D7.6 (MFS domain-containing protein;Major facilitator superfamily (MFS) profile domain-containing protein)
- rbc-1 (RAVE complex protein Rav1 C-terminal domain-containing protein)
- F21F3.7 (Transmembrane protein 230)
- memb-2 (Golgi SNAP receptor complex member 2)
- mrpl-58 (Large ribosomal subunit protein mL62)
- lon-1 (Protein lon-1;SCP domain-containing protein)
- hda-6 (Histone deacetylase 6;UBP-type domain-containing protein;histone deacetylase)
- Y53G8B.2 (Acyltransferase)
- rap-3 (RAP homolog (vertebrate Rap GTPase family))

microRNA family (representative): cel-miR-259
